Gene list: cav21
Species: Homo sapiens
Database: Harmonizome dataset GeneRIF Biological Term Annotations
Set type: biological term
Association: gene-biological term associations from literature-supported statements describing functions of genes
Measurement: association by literature curation

Genes (9):
- CACNA1C (calcium voltage-gated channel subunit alpha1 C)
- CASR (calcium sensing receptor)
- CACNB4 (calcium voltage-gated channel auxiliary subunit beta 4)
- GNAI2 (G protein subunit alpha i2)
- ICAM1 (intercellular adhesion molecule 1)
- CALB2 (calbindin 2)
- CABP1 (calcium binding protein 1)
- CACNA1A (calcium voltage-gated channel subunit alpha1 A)
- ATXN2 (ataxin 2)
